GO term: wax biosynthetic process
Species: Macaca mulatta
Database: Gene Ontology annotations
Description: The chemical reactions and pathways resulting in the formation of wax, which includes C16 and C18 fatty acids.
Identifier: GO:0010025
Synonyms: wax anabolism; wax biosynthesis; wax formation; wax synthesis
Parent terms: is a wax metabolic process; is a fatty acid derivative biosynthetic process
Aspect: biological process
Evidence codes: IEA electronic annotation

Genes annotated directly (2):
- FAR2 (fatty acyl-CoA reductase 2): involved in, IEA
- FAR1 (fatty acyl-CoA reductase 1): involved in, IEA
